tRNA wobble adenosine to inosine editing
Gallus gallus, Gene Ontology annotations

The process in which an adenosine at position 34 of a tRNA is post-transcriptionally converted to inosine. The wobble nucleoside of the tRNA sequence  (position 34) corresponds to the first position of the anticodon.

Identifier: GO:0002100
Parent terms: is a tRNA wobble base modification; is a adenosine to inosine editing
Aspect: biological process
Evidence codes: IBA biological aspect of ancestor; IEA electronic annotation

Genes annotated directly (1):
- ADAT2 (adenosine deaminase, tRNA specific 2): involved in, IEA; IBA
